# BCL7B

Organism: Homo sapiens
Source: miEAA, NPInter precursor

microRNAs (3):
- hsa-mir-148a
- hsa-mir-148b
- hsa-mir-6838
